Cell type: Macrophages, Intestine
Species: Homo sapiens
Database: singleCellBase
Subtypes: Macrophage; Macrophage SPP1+
Papers: Spatiotemporal analysis of Human intestinal development at single-cell resolution
Tissue: Intestine

Markers, PMID 33406409 (8):
CD14, CTSC, CTSD, FGL2, HES1, MERTK, PTPRC, SLC40A1

Markers, PMID 33406409 (8):
- FOLR2 (folate receptor beta)
- PTPRC (protein tyrosine phosphatase receptor type C)
- SPP1 (secreted phosphoprotein 1)
- CTSC (cathepsin C)
- CD14 (CD14 molecule)
- CTSD (cathepsin D)
- MERTK (MER proto-oncogene, tyrosine kinase)
- SF3B3 (splicing factor 3b subunit 3)
